Disease: bronchopulmonary dysplasia
Species: Rattus norvegicus
Database: Alliance of Genome Resources disease annotations
Description: A lung disease that is characterized by underdeveloped lungs in newborns that can be easily irritated or inflamed after birth resulting in damage to the alveoli of the lungs and bronchi. Most newborns who develop BPD are born more than 10 weeks before their due dates, weigh less than 2 pounds at birth, and have breathing problems.
Identifier: DOID:11650
Synonyms: bronchopulmonary dysplasia of newborn; bronchopulmonary dysplasias; Chronic lung disease of prematurity; Neonatal chronic lung disease; neonatal chronic respiratory disease; perinatal bronchopulmonary dysplasia
Parent terms: is a Ventilator-Induced Lung Injury; is a Premature Infant Diseases
Evidence codes: IDA direct assay; IEA electronic annotation; IEP expression pattern

Associated genes (43):
- Bax (BCL2 associated X, apoptosis regulator): marker, IEP PMID:26431790
- Bid (BH3 interacting domain death agonist): marker, IEP PMID:26431790
- Casp3 (caspase 3): marker, IEP PMID:26431790
- Casp8 (caspase 8): marker, IEP PMID:26431790
- Casp9 (caspase 9): marker, IEP PMID:26431790
- Cat (catalase): implicated, IDA PMID:19693467
- Cd209a (CD209a molecule): marker via orthology, IEA based on CD209 (Hsa)
- Cd209al1 (CD209a molecule like 1): marker via orthology, IEA based on CD209 (Hsa)
- Cd209al3 (CD209a molecule like 3): marker via orthology, IEA based on CD209 (Hsa)
- Cd209c (CD209c molecule): marker via orthology, IEA based on CD209 (Hsa)
- Cd209d (CD209d molecule): marker via orthology, IEA based on CD209 (Hsa)
- Cd209e (CD209e molecule): marker via orthology, IEA based on CD209 (Hsa)
- Cd209el1 (CD209e molecule like 1): marker via orthology, IEA based on CD209 (Hsa)
- Chi3l1 (chitinase 3 like 1): marker via orthology, IEA based on CHI3L1 (Hsa)
- Cxcl1 (C-X-C motif chemokine ligand 1): marker, IEP PMID:19951473
- Dag1 (dystroglycan 1): implicated via orthology, IEA based on DAG1 (Hsa)
- Edn1 (endothelin 1): marker, IEP PMID:20647310
- Epas1 (endothelial PAS domain protein 1): marker, IEP PMID:23065129
- Flt1 (Fms related receptor tyrosine kinase 1): implicated via orthology, IEA based on FLT1 (Hsa)
- Gstm1 (glutathione S-transferase mu 1): implicated via orthology, IEA based on GSTM1 (Hsa)
- Gstm2 (glutathione S-transferase mu 2): implicated via orthology, IEA based on GSTM1 (Hsa)
- Gstp1 (glutathione S-transferase pi 1): implicated via orthology, IEA based on GSTP1 (Hsa)
- Gstt1 (glutathione S-transferase theta 1): implicated via orthology, IEA based on GSTT1 (Hsa)
- Hif1a (hypoxia inducible factor 1 subunit alpha): marker, IEP PMID:23065129; IEP PMID:26431790
- Il1b (interleukin 1 beta): marker via orthology, IEA based on IL1B (Hsa)
- Il1rn (interleukin 1 receptor antagonist): implicated via orthology, IEA based on IL1RN (Hsa) | marker via orthology, IEA based on IL1RN (Hsa)
- LOC120102174 (macrophage migration inhibitory factor-like): marker via orthology, IEA based on MIF (Hsa)
- Mbl2 (mannose binding lectin 2): implicated via orthology, IEA based on MBL2 (Hsa)
- Mif (macrophage migration inhibitory factor): marker via orthology, IEA based on MIF (Hsa)
- Mif-ps1 (macrophage migration inhibitory factor, pseudogene 1): marker via orthology, IEA based on MIF (Hsa)
- Mifl2 (macrophage migration inhibitory factor like 2): marker via orthology, IEA based on MIF (Hsa)
- Mifl3 (macrophage migration inhibitory factor like 3): marker via orthology, IEA based on MIF (Hsa)
- Mifl4 (macrophage migration inhibitory factor like 4): marker via orthology, IEA based on MIF (Hsa)
- Muc1 (mucin 1, cell surface associated): marker via orthology, IEA based on MUC1 (Hsa)
- Nfkbia (NFKB inhibitor alpha): implicated via orthology, IEA based on NFKBIA (Hsa)
- Scgb1a1 (secretoglobin family 1A member 1): marker via orthology, IEA based on SCGB1A1 (Hsa)
- Serpine1 (serpin family E member 1): marker via orthology, IEA based on SERPINE1 (Hsa)
- Sftpa1 (surfactant protein A1): implicated via orthology, IEA based on SFTPA1 (Hsa)
- Sftpb (surfactant protein B): implicated via orthology, IEA based on SFTPB (Hsa)
- Sftpd (surfactant protein D): implicated via orthology, IEA based on SFTPD (Hsa)
- Tnf (tumor necrosis factor): implicated via orthology, IEA based on TNF (Hsa)
- Tp53 (tumor protein p53): marker, IEP PMID:26431790
- Vdr (vitamin D receptor): implicated via orthology, IEA based on VDR (Hsa)
